Gene list: GOMF_DNA_METHYLTRANSFERASE_ACTIVITY
Species: Mus musculus
Database: MSigDB 2026.2.Mm, GO molecular function
Description: DNA-methyltransferase activity
Exact source: GO:0009008

Members (5):
Dnmt1, Dnmt3a, Dnmt3b, Mettl4, N6amt1
